# UDP-glucose 6-dehydrogenase activity

Organism: Escherichia coli K-12
Source: Gene Ontology annotations
Aspect: molecular function
Evidence codes: IBA biological aspect of ancestor; IDA direct assay; IEA electronic annotation; IMP mutant phenotype

Catalysis of the reaction: H2O + 2 NAD+ + UDP-alpha-D-glucose = 3 H+ + 2 NADH + UDP-alpha-D-glucuronate.

Genes annotated directly (1):
- ugd (UDP-glucose 6-dehydrogenase): enables, IMP PMID:12775214; IDA PMID:12851388; IEA; IBA

Identifier: GO:0003979
Parent terms: is a oxidoreductase activity, acting on the CH-OH group of donors, NAD or NADP as acceptor
